Organism: Homo sapiens
Source: Harmonizome dataset GO Biological Process Annotations 2015
Set type: biological process

Genes (64):
AHSG AREG AXIN2 BCL2 BCOR CALCA CCL3 CCR1 CDK6 CHRD CHSY1 CITED1 ECM1 ENPP1 FGF23 GATA1 GFRA4 GREM1 HAND2 HDAC4 HDAC5 HDAC7 HIF1A HOXA2 ID1
ID2 ID3 IGFBP5 LIMD1 LRP4 LRP5 LTBP3 MEF2C MEN1 MEPE NBR1 NFE2 NOCT NOG NOTCH1 OSTN PTCH1 PTK2B RBPJ RIOX1 SEMA4D SFRP1 SKI SMAD3 SMURF1
SOST SOX2 SOX9 SRGN STATH SUFU TGFB1 TNF TOB1 TPH1 TWIST1 TWIST2 TWSG1 UCMA

Set: negative regulation of ossification
Any process that stops, prevents, or reduces the frequency, rate or extent of bone formation. (Gene Ontology, GO_0030279)
Link: http://amigo.geneontology.org/amigo/term/GO:0030279
